Organism: Homo sapiens
Source: miEAA, miRWalk GO mature

microRNAs (7):
- hsa-miR-335-5p
- hsa-miR-15a-5p
- hsa-miR-16-5p
- hsa-miR-93-5p
- hsa-miR-21-5p
- hsa-miR-423-5p
- hsa-miR-212-3p

microRNA set: GO0072207 metanephric epithelium development
